Disease: joint laxity, short stature, and myopia
Species: Homo sapiens
Database: Alliance of Genome Resources disease annotations
Description: A syndrome characterized by joint laxity, short stature, and severe myopia with prominent eyes that has material basis in homozygous mutation in the GZF1 gene on chromosome 20p11.
Identifier: DOID:0070748
Synonyms: GZF1-related condition; JLSM
Parent terms: is a autosomal recessive disease; is a myopia; is a syndrome; is a Joint Instability; is a Multiple Abnormalities; is a Dwarfism
Evidence codes: IAGP association of genotype and phenotype

Associated genes (1):
- GZF1 (GDNF inducible zinc finger protein 1): implicated, IAGP
